GO term: EMILIN complex
Species: Gallus gallus
Database: Gene Ontology annotations
Description: The elastin microfibril interface located protein (EMILINs) are glycoprotein complexes of the C1q/TNF superfamily characterized by an N-terminal EMI domain. EMILIN homotrimers assemble to form supramolecular EMILIN structures.
Identifier: GO:1990971
Parent terms: is a protein complex involved in cell-matrix adhesion; is a extracellular protein-containing complex; part of elastic fiber
Aspect: cellular component
Evidence codes: IEA electronic annotation

Genes annotated directly (2):
- EMILIN2 (elastin microfibril interfacer 2): part of, IEA
- EMILIN3 (elastin microfibril interfacer 3): part of, IEA
